Organism: Homo sapiens
Source: Harmonizome dataset GO Molecular Function Annotations
Set type: molecular function
Association: gene-molecular function associations from curated gene annotations
Measurement: association by literature curation

Genes (8):
CARM1, PRMT1, PRMT2, PRMT3, PRMT5, PRMT6, PRMT7, PRMT8

Gene list: histone-arginine n-methyltransferase activity
Catalysis of the reaction: S-adenosyl-L-methionine + (histone)-arginine = S-adenosyl-L-homocysteine + (histone)-N-methyl-arginine. (Gene Ontology, GO_0008469)
Link: http://amigo.geneontology.org/amigo/term/GO:0008469
